WHSC1 (part 2 of 2)
Homo sapiens, Harmonizome dataset ENCODE Transcription Factor Targets

Wolf-Hirschhorn syndrome candidate 1. This gene encodes a protein that contains four domains present in other developmental proteins: a PWWP domain, an HMG box, a SET domain, and a PHD-type zinc finger. It is expressed ubiquitously in early development. Wolf-Hirschhorn syndrome (WHS) is a malformation syndrome associated with a hemizygous deletion of the distal short arm of chromosome 4. This gene maps to the 165 kb WHS critical region and has also been involved in the chromosomal translocation t(4;14)(p16.3;q32.3) in multiple myelomas. Alternative splicing of this gene results in multiple transcript variants encoding different isoforms. Some transcript variants are nonsense-mediated mRNA (NMD) decay candidates, hence not represented as reference sequences. [provided by RefSeq, Jul 2008] (NCBI Entrez Gene Database, 7468)

Link: http://www.ncbi.nlm.nih.gov/gene/7468
Set type: transcription factor
Association: target gene-transcription factor associations by binding of transcription factor near transcription start site of gene
Measurement: transcription factor DNA-binding by ChIP-seq

Genes, continued:
MIR589, MIR622, MIR632, MIR638, MIR639, MIR648, MIR658, MIR659, MIR661, MIR663A, MIR664A, MIR718, MIR760, MIR761, MIR762, MIR766, MIR767, MIR769, MIR877, MIR9-3, MIR922, MIR92B, MIR93, MIR940, MIR942,
MIR98, MIRLET7A1, MIRLET7A3, MIRLET7B, MIRLET7BHG, MIRLET7F1, MIRLET7F2, MIRLET7I, MISO1, MIX23, MKI67, MKKS, MKRN2, MLF1, MLKL, MLLT10, MLLT10P1, MLLT11, MLYCD, MMAA, MMACHC, MMADHC, MMGT1, MMP19, MMS22L,
MMUT, MND1, MNS1, MNX1, MOB1A, MOB2, MOB4, MOCS2, MOCS3, MON1A, MON2, MORC3, MORF4L1, MORN2, MORN3, MOSPD2, MOSPD3, MPC1, MPHOSPH10, MPHOSPH6, MPLKIP, MPO, MPP1, MPPE1, MPST,
MPV17, MPV17L2, MPZL1, MRAP2, MRE11, MRGPRX1, MRM1, MRNIP, MROH7, MROH7-TTC4, MROH8, MRPL1, MRPL13, MRPL15, MRPL18, MRPL19, MRPL21, MRPL22, MRPL27, MRPL3, MRPL32, MRPL33, MRPL39, MRPL4, MRPL44,
MRPL48, MRPL51, MRPL54, MRPL57, MRPL58, MRPL9, MRPS12, MRPS14, MRPS16, MRPS18C, MRPS22, MRPS27, MRPS7, MRPS9, MRS2, MRTFA, MRTFB, MS4A3, MS4A6A, MSANTD3, MSANTD3-TMEFF1, MSANTD4, MSH2, MSH3, MSH6,
MSL2, MSMB, MSMO1, MST1R, MSTO1, MSTO2P, MT1DP, MT1X, MT2A, MTA1, MTA2, MTA3, MTBP, MTCH2, MTCL2, MTDH, MTERF1, MTF2, MTFR1, MTG2, MTHFD1, MTHFD1L, MTHFD2, MTHFD2L, MTHFS,
MTIF2, MTIF3, MTMR14, MTMR2, MTMR9, MTO1, MTOR, MTRES1, MTRF1, MTRF1L, MTRFR, MTRNR2L1, MTTP, MTX2, MUC1, MUC4, MUL1, MUM1, MUTYH, MVB12A, MXD1, MXD3, MYBL1, MYBPHL, MYC,
MYD88, MYG1, MYH10, MYH16, MYH6, MYH7, MYL11, MYL12A, MYL6, MYL9, MYLK-AS1, MYO15B, MYO18B, MYO1C, MYO1D, MYO6, MYO9A, MYOM3, MYORG, MYOZ1, MYPOP, MYSM1, MYZAP, MZB1, N4BP1,
N4BP2L1, NAA30, NAA38, NAA50, NAAA, NAE1, NAF1, NAGA, NAGLU, NAGPA, NAMPT, NANOS1, NANP, NAP1L1, NAPB, NAPG, NARS2, NASP, NAT10, NAT14, NAXE, NBAS, NBEAL1, NBN, NBPF10,
NBPF15, NBR1, NCAPD2, NCAPG, NCEH1, NCK1, NCK2, NCKAP1, NCKAP1L, NCKAP5L, NCOA2, NCOA3, NCOA5, NCOA7, NCOR1, NCR1, NCR3LG1, NCS1, NDC1, NDRG2, NDRG3, NDUFA1, NDUFA12, NDUFA13, NDUFA3,
NDUFA6, NDUFA7, NDUFAF2, NDUFAF4, NDUFAF5, NDUFAF6, NDUFB1, NDUFB3, NDUFB4, NDUFB7, NDUFB8, NDUFB9, NDUFS1, NDUFS3, NDUFS4, NDUFS5, NDUFV2, NECAB1, NECAP1, NEDD1, NEDD4, NEDD4L, NEFH, NEIL1, NEIL2,
NEK1, NEK11, NEK2, NEK3, NEK5, NEK9, NELFA, NEMF, NEMP1, NEURL3, NEUROG2, NF2, NFAT5, NFATC2IP, NFE2L1, NFE2L3, NFIA, NFIB, NFKB1, NFKBIA, NFKBIB, NFS1, NFU1, NFYB, NHLRC2,
NHP2, NIBAN1, NIBAN2, NIF3L1, NIFK, NIM1K, NINJ2, NIPA1, NIPA2, NIPAL1, NIPBL, NIPSNAP1, NIPSNAP2, NIPSNAP3B, NKAP, NKAPP1, NKIRAS1, NKRF, NKTR, NLGN2, NLN, NMB, NME1, NME1-NME2, NME7,
NMI, NMNAT1, NMRAL2P, NMT1, NMT2, NNMT, NOA1, NOAZFP, NOB1, NOC3L, NOC4L, NOCT, NOL11, NOL12, NOL8, NOL9, NOM1, NOP10, NOP16, NOP56, NOP9, NOSIP, NOSTRIN, NOVA2, NOXA1,
NPAT, NPC2, NPHP3, NPHP3-ACAD11, NPHP3-AS1, NPL, NPM2, NPM3, NPR2, NR0B2, NR1D1, NR1D2, NR2C2, NR3C2, NR4A3, NR6A1, NRBF2, NRDE2, NRGN, NRROS, NRSN2, NSA2, NSD1, NSD2, NSMCE3,
NSRP1, NSUN2, NSUN3, NSUN5, NSUN6, NT5C2, NT5C3A, NT5C3B, NT5DC1, NT5DC2, NTHL1, NUBP1, NUBP2, NUCB1, NUCB2, NUCKS1, NUDCD3, NUDT12, NUDT15, NUDT16, NUDT16L2P, NUDT18, NUDT19, NUDT6, NUDT7,
NUF2, NUFIP1, NUFIP2, NUMB, NUP107, NUP133, NUP210, NUP210L, NUP35, NUP37, NUP43, NUP85, NUP93, NUPR1, NUS1, NUSAP1, NUTF2, NVL, NXT2, OAT, OAZ3, OBI1, OCEL1, OCIAD1, OCRL,
ODAD1, ODAD4, ODF1, ODR4, OFD1, OGDH, OGFR, OGN, OIP5, OIP5-AS1, OLFM2, OLMALINC, OMA1, OMD, ONECUT2, OPA3, OPHN1, OPN3, OR11H4, OR11H6, OR1L8, OR1N1, OR2A14, OR2A5, OR2AG2,
OR2AT4, OR2B2, OR2F1, OR2L13, OR2S2, OR4K14, OR4K17, OR4N5, OR4Q3, OR51M1, OR51Q1, OR51T1, OR51V1, OR52A1, OR52A5, OR52H1, OR8B8, OR8G2P, OR8G5, OR9A2, ORC2, ORC3, ORC4, ORC5, ORC6,
ORMDL1, OSBP, OSBPL2, OSBPL6, OSBPL8, OSBPL9, OSCAR, OSER1, OSGEP, OSM, OSMR, OSTCP1, OSTM1, OTUD3, OTUD6B, OTX1, OXA1L, OXCT1, OXLD1, OXNAD1, OXR1, OXSR1, OXTR, P2RX1, P2RX7,
P2RY1, P2RY11, P3H4, P4HA3, PA2G4P4, PABIR1, PABIR2, PABPC1L, PABPN1, PACC1, PACRG, PACRGL, PACSIN2, PADI2, PAF1, PAICS, PAK2, PALMD, PALS1, PALS2, PANK2, PANK3, PAPLN, PAPOLG, PAPSS1,
PAQR3, PAQR8, PAQR9, PARD6B, PARK7, PARL, PARN, PARP14, PARP2, PARP4, PARS2, PAXIP1, PBDC1, PBRM1, PBX4, PC, PCBP1, PCBP1-AS1, PCBP4, PCCA, PCCB, PCDHGB8P, PCDHGC5, PCED1A, PCF11,
PCGF5, PCID2, PCIF1, PCK2, PCLAF, PCMTD2, PCNA, PCNA-AS1, PCNX4, PCP2, PCP4, PCTP, PCYOX1, PCYOX1L, PCYT1A, PCYT1B, PDAP1, PDCD2, PDCD5, PDCD6, PDCL, PDCL3, PDE11A, PDE12, PDE1B,
PDE3B, PDE6D, PDE7A, PDF, PDHA1, PDHB, PDK3, PDLIM2, PDP2, PDPK1, PDRG1, PDS5A, PDSS2, PDXDC1, PDXP, PDZD11, PDZD2, PEAK1, PEAR1, PECAM1, PEDS1, PEDS1-UBE2V1, PELI1, PELI3, PELP1,
PEMT, PEX1, PEX11B, PEX12, PEX13, PEX2, PEX26, PEX5, PEX7, PF4, PFKFB4, PFKM, PFN1, PFN4, PGAM2, PGBD4, PGC, PGGHG, PGGT1B, PGM2, PGM3, PGPEP1, PHAF1, PHAX, PHB1,
PHC1, PHC3, PHETA1, PHETA2, PHF10, PHF11, PHF14, PHF20, PHF20L1, PHF23, PHF2P1, PHF3, PHF5A, PHF7, PHF8, PHKA2, PHLDB3, PHLPP1, PHPT1, PHTF2, PHYH, PI4K2B, PI4KB, PIAS2, PIBF1,
PIGB, PIGC, PIGF, PIGG, PIGK, PIGL, PIGM, PIGN, PIGP, PIGT, PIGU, PIGX, PIGY, PIGZ, PIH1D1, PIK3CD-AS1, PIK3R2, PIK3R3, PIKFYVE, PIM2, PIM3, PIP, PIP4K2B, PIP4P1, PIP5K1B,
PITPNA, PITPNB, PITX3, PJA2, PJVK, PKD1L2, PKD2L2, PKHD1L1, PKIB, PKIG, PKLR, PKMYT1, PKN1, PKP2, PLA1A, PLA2G12A, PLA2G15, PLA2G1B, PLA2G4B, PLA2G6, PLAAT4, PLAGL1, PLAGL2, PLAUR, PLCD1,
PLCXD1, PLD6, PLEKHA2, PLEKHA3, PLEKHA4, PLEKHA8, PLEKHF2, PLEKHG2, PLEKHH2, PLEKHJ1, PLEKHM2, PLIN3, PLOD3, PLPP5, PLPP6, PLPPR3, PLS1, PMF1, PMF1-BGLAP, PML, PMM1, PMPCA, PMPCB, PMS1, PMS2P3,
PMS2P4, PNISR, PNKP, PNMA3, PNMA5, PNMA8A, PNMT, PNO1, PNP, PNPLA4, PNPLA8, PNPO, PNPT1, PNRC1, PNRC2, POC1B, POC1B-GALNT4, POC5, PODNL1, POFUT1, POFUT2, POFUT3, POGLUT2, POGZ, POLA1,
POLD1, POLE, POLE2, POLE4, POLG, POLI, POLK, POLL, POLN, POLR1D, POLR1F, POLR2A, POLR2B, POLR2C, POLR2E, POLR2K, POLR2M, POLR3C, POLR3D, POLR3GL, POMGNT1, POMGNT2, POMT2, PON2, POP5,
POP7, POU4F1, POU4F3, POU6F1, PP2D1, PPA1, PPA2, PPAN, PPAN-P2RY11, PPARA, PPAT, PPBPP2, PPCS, PPFIA1, PPFIA3, PPFIBP2, PPHLN1, PPIA, PPIB, PPIC, PPID, PPIL3, PPIL4, PPM1D, PPM1G,
PPM1L, PPME1, PPP1CB, PPP1CC, PPP1R12A, PPP1R12B, PPP1R12C, PPP1R14A, PPP1R15A, PPP1R16B, PPP1R3D, PPP1R42, PPP2CA, PPP2R1B, PPP2R2A, PPP2R3B, PPP3CA, PPP3CA-DT, PPP4R3A, PPP6R1, PPP6R3, PPRC1, PPTC7, PPWD1, PPY,
PQBP1, PRAG1, PRCP, PRDM1, PRDM10, PRDM10-DT, PRDM4, PRDM7, PRDX3, PRDX4, PRELID1, PRELID3A, PREP, PREPL, PRICKLE3, PRIM2, PRKAB2, PRKACA, PRKAR1A, PRKCA, PRKCB, PRKCI, PRKD2, PRKDC, PRKN,
PRKRA, PRM2, PRM3, PRMT1, PRMT2, PRMT3, PRMT6, PRMT7, PRMT9, PRNP, PRORSD1P, PROS1, PROSER3, PROX2, PRP4K, PRPF18, PRPF3, PRPF31, PRPF40A, PRPF8, PRPH, PRPS2, PRPSAP1, PRPSAP2, PRR11,
PRRC1, PRRG2, PRRT3, PRSS21, PRSS53, PRTFDC1, PRUNE1, PRX, PSAP, PSAT1, PSEN1, PSIP1, PSKH1, PSMA1, PSMA2, PSMB1, PSMB10, PSMB2, PSMC2, PSMC4, PSMC6, PSMD11, PSMD12, PSMD14, PSMD2,
PSMD6, PSMD7, PSMD9, PSME3, PSME3IP1, PSME4, PSMG1, PSMG3, PSPC1, PSPH, PSTK, PSTPIP2, PTCD2, PTEN, PTER, PTGER1, PTGER4, PTGR3, PTHLH, PTK2, PTP4A1, PTPDC1, PTPMT1, PTPN1, PTPN18,
PTPN2, PTPN22, PTPN4, PTPN9, PTPRH, PTPRJ, PTPRM, PTPRN, PTRHD1, PTS, PURA, PURB, PURG, PUS1, PUS10, PUS7L, PWWP2A, PXMP2, PXT1, PXYLP1, PYCR2, PYDC1, PYGB, PYGO2, QNG1,
QPRT, QRICH2, QSER1, QTRT1, QTRT2, R3HCC1L, R3HDM4, RAB11FIP3, RAB12, RAB14, RAB18, RAB1A, RAB24, RAB26, RAB29, RAB30, RAB33B, RAB35, RAB3A, RAB3GAP1, RAB3GAP2, RAB3IP, RAB40AL, RAB4A, RAB5A,
RAB5C, RAB5IF, RAB6A, RAB8A, RABAC1, RABEP2, RABGEF1, RABIF, RABL3, RAD17, RAD23A, RAD23B, RAD50, RAD51B, RAD51C, RAD51D, RAD51L3-RFFL, RAD52, RAD54B, RAD54L, RAD9A, RAD9B, RAET1G, RAET1K, RAF1,
RALBP1, RALGAPA1, RALGAPB, RALGPS2, RAMAC, RAN, RANBP10, RANBP2, RANBP3, RANBP9, RANGAP1, RAP1A, RAP1B, RAP1GDS1, RAP2B, RAP2C, RAPGEF2, RAPGEFL1, RARS1, RARS2, RASA2, RASGEF1B, RASIP1, RASL11A, RASSF3,
RAVER1, RB1, RB1CC1, RBAK, RBAK-RBAKDN, RBBP5, RBCK1, RBIS, RBL1, RBL2, RBM12, RBM12B, RBM12B-AS1, RBM15, RBM19, RBM25, RBM26, RBM26-AS1, RBM27, RBM43, RBM45, RBM48, RBM4B, RBM6, RBM7,
RBPMS2, RBX1, RCAN1, RCBTB2, RCC1, RCC1L, RCN2, RCN3, RCOR1, RCOR3, RDH10, RDH14, RDX, RECQL, REDIC1, REEP3, REEP4, REL, RELA, RELCH, RELL1, RELN, REPS1, RERE, REST,
RETREG2, RETREG3, REV3L, REXO2, RFC2, RFC4, RFESD, RFFL, RFK, RFWD3, RFX1, RFX3, RFX5, RFXAP, RGL1, RGS10, RGS14, RGS2, RGS5, RGS9BP, RHBDD1, RHBDD3, RHCG, RHNO1, RIC1,
RILPL2, RIMKLB, RIMOC1, RIN3, RINL, RIOK1, RIPOR3, RLIG1, RLN3, RMC1, RMDN1, RMND1, RMP64, RNASE1, RNASE4, RNASE6, RNASEL, RND1, RNF11, RNF113A, RNF115, RNF125, RNF13, RNF130, RNF145,
RNF168, RNF169, RNF19B, RNF2, RNF213, RNF217, RNF224, RNF24, RNF26, RNF32, RNF32-DT, RNF43, RNF6, RNF8, RNFT1, RNGTT, RNPS1, RNU4ATAC, ROCK1, ROCK1P1, ROMO1, RP1L1, RP2, RP9P, RPA2,
RPAP1, RPAP2, RPF1, RPGR, RPGRIP1L, RPL13, RPL14, RPL15, RPL17, RPL17-C18orf32, RPL18, RPL18A, RPL22L1, RPL23, RPL27, RPL27A, RPL28, RPL30, RPL36A, RPL36A-HNRNPH2, RPL36AL, RPL39, RPL41, RPL5, RPL6,
RPL7, RPL9, RPLP0, RPN2, RPP25, RPP25L, RPP40, RPPH1, RPRD2, RPS10, RPS10-NUDT3, RPS12, RPS13, RPS19, RPS19BP1, RPS20, RPS23, RPS27, RPS27L, RPS28, RPS3, RPS3A, RPS5, RPS6KA3, RPS6KA5,
RPS6KB1, RPS6KL1, RPS7, RPSA, RPUSD2, RRAD, RRAGA, RRAS, RRM2B, RRP15, RRP1B, RRP36, RSL1D1, RSPH1, RSPRY1, RSRP1, RSU1, RTCA, RTF1, RTKN2, RTL5, RTL8A, RTL8C, RTL9, RTRAF,
RUBCN, RUNDC1, RUNX1-IT1, RUSC2, RUVBL1, RWDD1, RWDD2A, RWDD2B, RWDD3, RXFP4, S100A1, S100A10, S100A5, S1PR1, S1PR4, S1PR5, SAFB, SAFB2, SAGE1, SAMD13, SAMD5, SAMHD1, SAMM50, SAMTOR, SANBR,
SAP130, SAP18, SAP30, SAR1A, SAR1B, SARM1, SARS2, SART1, SASS6, SAT1, SAXO2, SAXO4, SAXO6, SAYSD1, SBDS, SBF2, SBK3, SBNO1, SC5D, SCAF1, SCAF11, SCAMP2, SCAMP3, SCAND1, SCAP,
SCARA5, SCARNA17, SCARNA2, SCARNA9, SCCPDH, SCD, SCD5, SCFD1, SCFD2, SCG3, SCG5, SCLT1, SCMH1, SCML2, SCN9A, SCNM1, SCP2, SCYL1, SCYL3, SDC4, SDCBP2, SDE2, SDF4, SDHAF1, SDHAF3,
SDHAF4, SDHAP3, SDHB, SDHC, SDSL, SEC14L2, SEC22A, SEC22C, SEC23A, SEC23IP, SEC24A, SEC24B, SEC24B-AS1, SEC31A, SEC61A1, SEC61A2, SEC61B, SEC61G, SEC63, SECISBP2L, SEL1L3, SELENBP1, SELENOH, SELENOI, SELENOK,
SELENOO, SELENOW, SEMA6C, SENP1, SENP2, SENP5, SENP7, SEPHS2, SEPSECS, SEPTIN6, SEPTIN7, SERAC1, SERBP1, SERINC1, SERINC2, SERINC3, SERINC4, SERINC5, SERP1, SERPINB6, SERPINC1, SERPINE3, SERPINF1, SERPING1, SERPINH1,
SERTAD1, SERTAD2, SERTAD3, SESN3, SETD1B, SETD3, SETD6, SETD9, SETDB2, SETMAR, SF3A2, SF3B1, SFR1, SFT2D2, SFT2D3, SFTPA2, SGF29, SGK1, SGK3, SGO1, SGPP1, SGSM2, SGTA, SGTB, SH2D1A,
SH2D1B, SH2D3A, SH2D5, SH2D6, SH3BGRL2, SH3BP5, SH3GL3, SH3GLB1, SH3GLB2, SHCBP1, SHF, SHISA5, SHISAL2A, SHLD2, SHMT1, SHOC2, SHOX2, SHPRH, SHQ1, SHTN1, SIGLEC10, SIGLEC12, SIGLEC17P, SIGLEC6, SIGLEC9,
SIGMAR1, SIK2, SIKE1, SIN3A, SIPA1L3, SIRT2, SIRT6, SIX1, SKA2, SKA3, SKAP1, SKAP2, SLA2, SLAMF6, SLBP, SLC10A4, SLC10A7, SLC12A2, SLC12A6, SLC13A3, SLC16A1, SLC16A13, SLC16A6, SLC16A9, SLC17A5,
SLC18B1, SLC20A2, SLC22A1, SLC22A13, SLC23A1, SLC24A1, SLC25A17, SLC25A18, SLC25A19, SLC25A21, SLC25A22, SLC25A23, SLC25A24, SLC25A32, SLC25A33, SLC25A38, SLC25A39, SLC25A40, SLC25A46, SLC25A5, SLC25A5-AS1, SLC25A52, SLC25A6, SLC26A6, SLC27A1,
SLC27A3, SLC2A11, SLC2A13, SLC2A4, SLC2A4RG, SLC30A5, SLC30A6, SLC30A7, SLC30A9, SLC32A1, SLC33A1, SLC35A1, SLC35A3, SLC35A5, SLC35B1, SLC35B3, SLC35D2, SLC35D4, SLC35E1, SLC35E2A, SLC35F2, SLC35F5, SLC35G1, SLC35G2, SLC36A1,
SLC37A3, SLC38A10, SLC38A6, SLC38A9, SLC39A10, SLC39A14, SLC39A4, SLC44A1, SLC44A2, SLC45A2, SLC46A1, SLC46A3, SLC49A4, SLC4A1, SLC4A11, SLC4A1AP, SLC50A1, SLC52A2, SLC52A3, SLC5A11, SLC60A2, SLC61A1, SLC68A1, SLC6A8, SLC7A5P2,
SLC7A6, SLC7A6OS, SLC7A8, SLC8B1, SLC9A6, SLC9A8, SLC9B1, SLC9B2, SLC9C2, SLEAR, SLED1, SLF1, SLFN14, SLIRP-OT1, SLIT3, SLTM, SLX4, SLX4IP, SMAD2, SMAD4, SMAGP, SMAP1, SMARCA2, SMARCA4, SMARCA5,
SMARCAL1, SMARCB1, SMARCC2, SMARCE1, SMC2, SMC4, SMC5, SMCO1, SMG1, SMG5, SMG8, SMG9, SMIM10, SMIM10L2B, SMIM13, SMIM14, SMIM15, SMIM26, SMIM7, SMIM8, SMPD1, SMPDL3A, SMU1, SMUG1, SMURF1,
SMYD2, SMYD3, SNAP23, SNAPC3, SNF8, SNHG29, SNHG3, SNHG4, SNHG5, SNHG6, SNORA11, SNORA14B, SNORA21, SNORA26, SNORA27, SNORA2C, SNORA31, SNORA33, SNORA36B, SNORA3A, SNORA3B, SNORA4, SNORA48, SNORA50A, SNORA51,
SNORA55, SNORA6, SNORA60, SNORA63, SNORA67, SNORA68, SNORA69, SNORA70, SNORA70B, SNORA71C, SNORA71E, SNORA74A, SNORA74B, SNORA80E, SNORA84, SNORC, SNORD10, SNORD100, SNORD101, SNORD103C, SNORD105, SNORD105B, SNORD110, SNORD115-15, SNORD115-20,
SNORD115-21, SNORD124, SNORD138, SNORD15A, SNORD15B, SNORD17, SNORD19B, SNORD1A, SNORD1B, SNORD1C, SNORD21, SNORD37, SNORD44, SNORD47, SNORD49A, SNORD49B, SNORD50A, SNORD50B, SNORD51, SNORD54, SNORD56, SNORD57, SNORD58A, SNORD58B, SNORD58C,
SNORD60, SNORD65, SNORD67, SNORD68, SNORD69, SNORD71, SNORD73A, SNORD77, SNORD78, SNORD79, SNORD80, SNORD81, SNORD82, SNORD86, SNORD87, SNORD88A, SNORD88B, SNORD96A, SNORD98, SNRNP48, SNRNP70, SNRPC, SNRPD1, SNRPF, SNRPG,
SNTA1, SNTB2, SNU13, SNW1, SNX1, SNX10, SNX11, SNX13, SNX14, SNX16, SNX19, SNX2, SNX21, SNX22, SNX24, SNX27, SNX29, SOAT1, SOCS4, SOS1, SOS2, SOSTDC1, SOWAHD, SOX21, SP1,
SP140L, SP4, SP9, SPA17, SPACA5, SPAG4, SPAG7, SPAG9, SPATA2, SPATA24, SPATA2L, SPATA33, SPATA6L, SPATA7, SPATC1L, SPC24, SPEF1, SPHAR, SPHK1, SPHK2, SPIDR, SPIN1, SPIN2B, SPIN3, SPIN4,
SPINDOC, SPINK13, SPIRE2, SPMIP2, SPMIP3, SPN, SPON2, SPPL2A, SPPL3, SPRED1, SPRY2, SPRY4, SPRYD7, SPSB3, SPTB, SPTBN4, SPTLC1, SPTLC2, SPTSSA, SPTY2D1, SQLE, SQSTM1, SRBD1, SRCAP, SRD5A1,
SREBF2, SREK1, SRFBP1, SRGAP1, SRGAP3, SRP14, SRP19, SRP54, SRP68, SRP9, SRPK1, SRPK2, SRPRA, SRRM5, SRRT, SRSF10, SRSF11, SRSF5, SRSF7, SRSF9, SS18L1, SS18L2, SSBP1, SSBP2, SSBP4,
SSC4D, SSC5D, SSH2, SSRP1, ST20, ST20-AS1, ST20-MTHFS, ST3GAL5, STAG1, STAG3, STAG3L4, STAM2, STAMBP, STARD3, STARD3NL, STARD4, STAT2, STAT3, STAT5B, STAT6, STAU1, STAU2, STEAP1B, STIM2, STING1,
STK10, STK17A, STK26, STK32B, STK35, STK38L, STN1, STOML2, STON1, STON1-GTF2A1L, STPG2, STRADB, STRAP, STRN, STRN4, STT3A, STX11, STX16, STX16-NPEPL1, STX4, STXBP4, STYX, SUCLA2, SUCNR1, SUCO,
SUGCT, SUGP1, SUGT1, SUGT1P1, SULT2B1, SUMF1, SUMF2, SUMO1, SUMO2, SUPT20H, SUPT3H, SUPT4H1, SUPT7L, SVBP, SVIP, SVOP, SYAP1, SYCE2, SYCN, SYCP2L, SYDE2, SYF2, SYNE4, SYNGR4, SYNRG,
SYPL1, SYS1, SYS1-DBNDD2, SYT10, SYT5, TAB3, TAC4, TADA2A, TAF11, TAF13, TAF15, TAF1C, TAF2, TAF3, TAF4B, TAF5L, TAF6, TAF6L, TAF7, TAF9, TAF9B, TAFA2, TAFAZZIN, TAMM41, TANGO6,
TAOK1, TAOK3, TAPT1, TARDBP, TARS2, TAS1R1, TASP1, TATDN1, TATDN2, TAX1BP1, TBC1D10B, TBC1D15, TBC1D17, TBC1D19, TBC1D23, TBC1D2B, TBC1D5, TBCA, TBCC, TBCCD1, TBCE, TBL1X, TBL1XR1, TBL2, TBPL1,
TBX18, TBX19, TBX6, TCEAL1, TCEAL4, TCERG1, TCF12, TCF20, TCF25, TCFL5, TCP1, TCP11L1, TCP11L2, TCTN1, TCTN2, TCTN3, TDG, TDP2, TDRD3, TDRKH, TEAD2, TEAD4, TEC, TECPR1, TECR,
TEF, TEFM, TEKT4P2, TELO2, TEN1, TEN1-CDK3, TENT4B, TENT5A, TERB1, TERF1, TERF2, TESK1, TESMIN, TESPA1, TET1, TET2, TEX10, TEX14, TEX30, TEX9, TFAP4, TFB1M, TFCP2, TFDP2, TFE3,
TFEB, TFG, TFIP11, TFPI, TFPT, TFRC, TGFB2, TGIF2, TGIF2-RAB5IF, TGM5, TGOLN2, TGS1, THADA, THAP1, THAP11, THAP12, THAP4, THAP9, THBD, THEM4, THEMIS2, THG1L, THNSL1, THOC1, THOC2,
THOP1, THPO, THRSP, THSD1P1, THTPA, THUMPD3, TIAL1, TICAM1, TICRR, TIGD1, TIGD4, TIGD6, TIGD7, TIMELESS, TIMM17A, TIMM17B, TIMM21, TIMM29, TIMM44, TIMM8A, TIMM9, TINAGL1, TINF2, TIPE2, TIPRL,
TIRAP, TJP1, TK1, TK2, TLCD3A, TLE3, TLE6, TLNRD1, TM2D1, TM2D2, TM9SF2, TM9SF4, TMBIM4, TMCO1, TMCO6, TMED1, TMED10, TMED2, TMED3, TMED4, TMED5, TMEM100, TMEM106B, TMEM107, TMEM117,
TMEM120A, TMEM123, TMEM126B, TMEM127, TMEM135, TMEM139, TMEM143, TMEM14EP, TMEM160, TMEM161A, TMEM164, TMEM167B, TMEM168, TMEM17, TMEM170A, TMEM183A, TMEM183BP, TMEM185A, TMEM185B, TMEM198B, TMEM205, TMEM208, TMEM214, TMEM230, TMEM231,
TMEM237, TMEM238, TMEM239, TMEM243, TMEM245, TMEM248, TMEM25, TMEM259, TMEM26, TMEM277P, TMEM35B, TMEM38B, TMEM41B, TMEM44, TMEM45A, TMEM50B, TMEM51, TMEM51-AS1, TMEM53, TMEM60, TMEM62, TMEM65, TMEM67, TMEM68, TMEM74B,
TMEM79, TMEM81, TMEM82, TMEM87A, TMEM91, TMEM92, TMEM94, TMEM95, TMEM9B, TMF1, TMLHE, TMOD2, TMOD4, TMPO, TMPRSS11F, TMSB10, TMSB4X, TMT1A, TMTC3, TMUB2, TMX1, TMX2, TMX2-CTNND1, TMX3, TMX4,
TNFAIP1, TNFAIP8L2-SCNM1, TNFRSF10B, TNFRSF17, TNFRSF18, TNFRSF21, TNFRSF25, TNFRSF9, TNFSF10, TNFSF13B, TNFSF14, TNFSF9, TNIK, TNIP2, TNK2, TNKS, TNNC2, TNPO2, TOB1, TOB2, TOB2P1, TOE1, TOGARAM1, TOM1, TOM1L1,
TOMM20, TOMM34, TOMM40, TOMM5, TOMM6, TOMM70, TOP1, TOP2B, TP53, TP53BP2, TP53RK, TPD52, TPGS1, TPGS2, TPI1, TPK1, TPMT, TPR, TPRG1L, TPRKB, TPTEP1, TPX2, TRA2A, TRAF3, TRAF3IP2,
TRAF3IP2-AS1, TRAF6, TRAF7, TRAK1, TRAK2, TRAM1, TRAP1, TRAPPC1, TRAPPC12, TRAPPC13, TRAPPC14, TRAPPC2, TRAPPC2B, TRAPPC2L, TRAPPC6B, TRAPPC8, TRAPPC9, TREH, TREM2, TREML1, TRIAP1, TRIB3, TRIM23, TRIM24, TRIM28,
TRIM3, TRIM37, TRIM4, TRIM44, TRIM5, TRIM52, TRIM54, TRIM56, TRIM59, TRIM62, TRIM72, TRIP11, TRIP4, TRIQK, TRMO, TRMT10A, TRMT11, TRMT13, TRMT44, TRMT5, TRMT6, TRMT61B, TRMU, TRNAU1AP, TROAP,
TRPC1, TRPC4AP, TRPM7, TRPS1, TSACC, TSC2, TSC22D1, TSEN15, TSEN2, TSEN34, TSG101, TSGA10, TSHR, TSKU, TSLIG3A, TSLIG3B, TSLIG3C, TSNARE1, TSNAX, TSNAX-DISC1, TSNAXIP1, TSPAN12, TSPAN13, TSPAN17, TSPAN18,
TSPAN3, TSPYL1, TSPYL2, TSPYL6, TSR1, TSSK6, TST, TSTD1, TTBK2, TTC1, TTC12, TTC13, TTC14, TTC19, TTC21B, TTC23, TTC23L, TTC27, TTC28-AS1, TTC3, TTC32, TTC8, TTF1, TTI2, TTLL13,
TTLL4, TTLL9, TTPAL, TUBA1B, TUBA1C, TUBA4A, TUBA4B, TUBB2A, TUBB6, TUBD1, TUBE1, TUBG1, TUBGCP2, TUBGCP5, TUFT1, TUG1, TULP2, TULP3, TUSC3, TUT4, TWF1, TWF2, TWSG1, TXLNG, TXNDC12,
TXNDC15, TXNDC17, TXNL1, TXNL4A, TXNL4B, TXNRD1, TXNRD3, TYROBP, TYW1, TYW2, TYW5, U2SURP, UBA2, UBAP1, UBAP2, UBAP2L, UBE2B, UBE2C, UBE2D1, UBE2D2, UBE2D3, UBE2D4, UBE2I, UBE2K, UBE2M,
UBE2N, UBE2Q1, UBE2Q2, UBE2R2, UBE2S, UBE2T, UBE2V1, UBE2V2, UBE3A, UBFD1, UBIAD1, UBL3, UBL4A, UBL7, UBLCP1, UBOX5, UBP1, UBQLN1, UBQLN2, UBQLN3, UBR5, UBR7, UBTF, UBXN2A, UBXN2B,
UBXN4, UBXN7, UBXN8, UCKL1-AS1, UEVLD, UFL1, UFM1, UFSP2, UGDH, UGGT1, UGGT2, UHMK1, UHRF1, UHRF2, UIMC1, ULBP1, ULK4, UNC13B, UNG, UNK, UPF3A, UPF3B, UPK2, UPP1, UQCC1,
UQCC3, UQCC5, UQCC6, UQCR10, UQCR11, UQCRB, UQCRC2, UQCRFS1, UQCRH, URB2, URGCP, URGCP-MRPS24, USE1, USF1, USP1, USP13, USP25, USP28, USP3, USP30, USP31, USP33, USP36, USP40, USP42,
USP45, USP48, USP50, USP53, USP6NL, USP8, UTP14A, UTP15, UTP23, UTP6, UTS2B, UVRAG, UXT, VAMP4, VAPB, VASP, VAX2, VBP1, VCAN, VCF2, VEGFD, VEZF1, VGLL4, VHL, VIL1,
VIM, VIRMA, VKORC1, VMA21, VMA22, VOPP1, VPS13A, VPS13C, VPS16, VPS29, VPS33A, VPS35, VPS35L, VPS37A, VPS45, VPS50, VPS54, VPS72, VPS8, VPS9D1, VSIG8, VSX2, VTA1, VTI1B, VTN,
VTRNA1-1, VWA8, VWDE, VXN, WAC, WAPL, WARS2, WASF1, WASF2, WASF3, WASH2P, WASH3P, WASHC2C, WASHC3, WASHC4, WBP1, WBP4, WDFY1, WDHD1, WDR11, WDR18, WDR27, WDR3, WDR33, WDR35,
WDR41, WDR43, WDR44, WDR48, WDR53, WDR7, WDR70, WDR73, WDR74, WDR81, WDR82, WDR86, WDR87, WDR88, WDR89, WDTC1, WEE1, WFDC1, WFDC3, WFIKKN2, WIPF3, WIPI2, WNK1, WNK4, WNT2B,
WNT5B, WRAP53, WRN, WSB1, WSB2, WWC2, WWC2-AS2, WWOX, WWP1, XBP1, XIAP, XK, XKR9, XPNPEP1, XPO4, XPO7, XRCC1, XRCC2, XRCC6, XRN1, XRN2, XTBD1, XYLB, YAE1, YAF2,
YARS2, YBEY, YBX1, YBX3, YEATS2, YIF1B, YIPF2, YIPF4, YIPF5, YIPF6, YJEFN3, YJU2, YJU2B, YLPM1, YPEL3, YPEL4, YRDC, YTHDC2, YTHDF3, YWHAG, YWHAH, YWHAH-AS1, YWHAQ, YY1, YY1AP1,
ZAR1, ZBED1, ZBED11, ZBED4, ZBED5, ZBED6, ZBED8, ZBTB1, ZBTB17, ZBTB18, ZBTB21, ZBTB33, ZBTB4, ZBTB40, ZBTB41, ZBTB6, ZBTB8A, ZC3H10, ZC3H12D, ZC3H14, ZC3H3, ZC3H6, ZC3H8, ZCCHC12, ZCCHC2,
ZCCHC3, ZCRB1, ZDHHC13, ZDHHC14, ZDHHC19, ZDHHC20, ZDHHC5, ZDHHC8BP, ZEB2-AS1, ZFAND1, ZFAND5, ZFAT, ZFAT-AS1, ZFP1, ZFP36, ZFP36L1, ZFP41, ZFP64, ZFP69, ZFP69B, ZFPL1, ZFPM1, ZFPM2, ZFR, ZFYVE1,
ZFYVE16, ZFYVE9, ZGLP1, ZGPAT, ZIC2, ZKSCAN2, ZKSCAN4, ZKSCAN8, ZMAT3, ZMAT5, ZMYM1, ZMYM2, ZMYM5, ZMYM6, ZMYND11, ZMYND12, ZMYND19, ZNF10, ZNF100, ZNF101, ZNF107, ZNF133, ZNF138, ZNF14, ZNF140,
ZNF143, ZNF146, ZNF148, ZNF16, ZNF160, ZNF169, ZNF17, ZNF175, ZNF18, ZNF180, ZNF181, ZNF182, ZNF185, ZNF195, ZNF20, ZNF200, ZNF204P, ZNF207, ZNF215, ZNF217, ZNF222, ZNF225, ZNF226, ZNF230, ZNF235,
ZNF236, ZNF239, ZNF248, ZNF25, ZNF250, ZNF252P, ZNF252P-AS1, ZNF253, ZNF26, ZNF260, ZNF263, ZNF266, ZNF268, ZNF274, ZNF275, ZNF276, ZNF277, ZNF280C, ZNF281, ZNF283, ZNF292, ZNF296, ZNF3, ZNF30, ZNF300,
ZNF32, ZNF324, ZNF324B, ZNF33A, ZNF341, ZNF343, ZNF346, ZNF354B, ZNF367, ZNF37A, ZNF37BP, ZNF384, ZNF391, ZNF394, ZNF396, ZNF397, ZNF398, ZNF408, ZNF41, ZNF410, ZNF414, ZNF425, ZNF426, ZNF429, ZNF432,
ZNF436, ZNF436-AS1, ZNF438, ZNF44, ZNF440, ZNF441, ZNF446, ZNF449, ZNF460, ZNF48, ZNF480, ZNF484, ZNF485, ZNF487, ZNF500, ZNF510, ZNF511, ZNF514, ZNF517, ZNF518A, ZNF519, ZNF526, ZNF542P, ZNF543, ZNF544,
ZNF546, ZNF547, ZNF548, ZNF552, ZNF558, ZNF564, ZNF565, ZNF566, ZNF57, ZNF575, ZNF579, ZNF583, ZNF586, ZNF592, ZNF595, ZNF616, ZNF619, ZNF620, ZNF621, ZNF624, ZNF627, ZNF628, ZNF629, ZNF638, ZNF646,
ZNF649, ZNF652, ZNF653, ZNF655, ZNF668, ZNF674, ZNF678, ZNF681, ZNF684, ZNF687, ZNF688, ZNF689, ZNF69, ZNF691, ZNF695, ZNF697, ZNF700, ZNF701, ZNF703, ZNF706, ZNF709, ZNF714, ZNF718, ZNF721, ZNF736,
ZNF740, ZNF747, ZNF749, ZNF75A, ZNF761, ZNF764, ZNF765, ZNF766, ZNF768, ZNF77, ZNF770, ZNF771, ZNF774, ZNF775, ZNF778, ZNF780A, ZNF780B, ZNF782, ZNF785, ZNF792, ZNF799, ZNF800, ZNF804B, ZNF805, ZNF808,
ZNF81, ZNF816, ZNF816-ZNF321P, ZNF821, ZNF823, ZNF83, ZNF837, ZNF84, ZNF846, ZNF883, ZNHIT1, ZNHIT3, ZNHIT6, ZNRF1, ZNRF2, ZNRF2P1, ZP3, ZPR1, ZRANB1, ZSCAN16, ZSCAN20, ZSCAN22, ZSCAN25, ZSCAN26, ZSCAN9,
ZSWIM1, ZSWIM2, ZSWIM3, ZSWIM4, ZSWIM5, ZSWIM6, ZSWIM7, ZW10, ZWINT, ZYG11A, ZYG11B, ZZZ3
